Organism: Homo sapiens
Source: miEAA, miRPathDB GO Biological process mature

microRNAs (7):
hsa-miR-503-5p, hsa-miR-203a-3p, hsa-miR-195-5p, hsa-miR-15b-5p, hsa-miR-15a-5p, hsa-miR-19b-3p, hsa-miR-646

microRNA set: plus-end-directed vesicle transport along microtubule
